intellectual developmental disorder with autism and speech delay
Homo sapiens, GenCC gene-disease validity submissions

Identifier: MONDO:0011627

Genes (1):
- TBR1 (T-box brain transcription factor 1): strong (autosomal dominant, PanelApp Australia) PMID:25232744 PMID:30250039
